# STX11

Organism: Homo sapiens
Source: miEAA, miRTarBase mature

microRNAs (5):
- hsa-miR-136-3p
- hsa-miR-15b-3p
- hsa-miR-3185
- hsa-miR-373-3p
- hsa-miR-5188
